positive regulation of adaptive immune response based on somatic recombination of immune receptors built from immunoglobulin superfamily domains
Bos taurus, Gene Ontology annotations

Any process that activates or increases the frequency, rate, or extent of an adaptive immune response based on somatic recombination of immune receptors built from immunoglobulin superfamily domains. An example of this process is found in the Gnathostomata.

Identifier: GO:0002824
Parent terms: is a positive regulation of adaptive immune response; is a regulation of adaptive immune response based on somatic recombination of immune receptors built from immunoglobulin superfamily domains
Regulates: positively regulates adaptive immune response based on somatic recombination of immune receptors built from immunoglobulin superfamily domains
Child terms with annotated genes: positive regulation of T cell mediated immunity (43); positive regulation of B cell mediated immunity (15); positive regulation of T-helper 1 type immune response (8); positive regulation of T-helper 17 type immune response (7)
Aspect: biological process
Evidence codes: IEA electronic annotation

Genes annotated directly (1):
- MALT1 (MALT1 paracaspase): involved in, IEA

Further genes annotated to more specific terms (64):
- A0A3Q1NAG4
- AZGP1 (alpha-2-glycoprotein 1, zinc-binding)
- BoLA (major histocompatibility complex, class I, A)
- BOLA-DRA (major histocompatibility complex, class II, DR alpha)
- BRD2 (bromodomain containing 2)
- CARD9 (caspase recruitment domain family member 9)
- CD1A (CD1a molecule)
- CD1B5 (T-cell surface glycoprotein CD1b-1-like)
- CD1D (CD1D antigen, d polypeptide)
- CD1E (CD1e molecule)
- CD226 (CD226 molecule)
- CD81 (CD81 molecule)
- CLEC6A (C-type lectin domain containing 6A)
- CLEC7A (C-type lectin domain containing 7A)
- CYRIB (CYFIP related Rac1 interactor B)
- DENND1B (DENN domain containing 1B)
- E1BI37
- EP300 (E1A binding protein p300)
- FADD (Fas associated via death domain)
- FBXO38 (F-box protein 38)
- FZD5 (frizzled class receptor 5)
- G3N2K2
- G3X693
- G3X7K3
- G3X886
- HMCES (5-hydroxymethylcytosine binding, ES cell specific)
- IL12B (interleukin 12B)
- IL12RB1 (interleukin 12 receptor subunit beta 1)
- IL18 (interleukin 18)
- IL18R1 (interleukin 18 receptor 1)
- IL1B (interleukin 1 beta)
- IL23A (interleukin 23 subunit alpha)
- IL23R (interleukin 23 receptor)
- IL4 (interleukin 4)
- KMT5B (lysine methyltransferase 5B)
- KMT5C (lysine methyltransferase 5C)
- LOC100336795 (UL16-binding protein 3)
- LOC512672 (major histocompatibility complex, class I)
- LOC783508 (UL16-binding protein 27-like)
- MAD2L2 (mitotic arrest deficient 2 like 2)
- MR1 (major histocompatibility complex, class I-related)
- MSH2 (mutS homolog 2)
- NECTIN2 (nectin cell adhesion molecule 2)
- NFKBIZ (NFKB inhibitor zeta)
- NLRP3 (NLR family pyrin domain containing 3)
- P13752
- P13753
- PMS2 (PMS1 homolog 2, mismatch repair system component)
- RIF1 (replication timing regulatory factor 1)
- RSAD2 (radical S-adenosyl methionine domain containing 2)
- SHLD1 (shieldin complex subunit 1)
- STX7 (syntaxin 7)
- TBX21 (T-box transcription factor 21)
- TFRC (transferrin receptor)
- TGFB1 (transforming growth factor beta 1)
- TNFSF13 (TNF superfamily member 13)
- TP53BP1 (tumor protein p53 binding protein 1)
- TRAF2 (TNF receptor associated factor 2)
- TRAF6 (TNF receptor associated factor 6)
- ULBP13 (UL16 binding protein 13)
- ULBP17 (UL16-binding protein 17)
- ULBP21 (UL16 binding protein 21)
- ZBTB1 (zinc finger and BTB domain containing 1)
- ZP3 (zona pellucida glycoprotein 3)
